Organism: Homo sapiens
Source: Enrichr library Rummagene kinases
Set type: gene sets mined from supplementary tables of open-access papers
Resource: https://rummagene.com/

Genes (61):
- TPTE (transmembrane phosphatase with tensin homology)
- TP53 (tumor protein p53)
- IDH2 (isocitrate dehydrogenase (NADP(+)) 2)
- TENM2 (teneurin transmembrane protein 2)
- GATA2 (GATA binding protein 2)
- IKZF1 (IKAROS family zinc finger 1)
- NRAS (NRAS proto-oncogene, GTPase)
- RHNO1 (RAD9-HUS1-RAD1 interacting nuclear orphan 1)
- FLT3 (fms related receptor tyrosine kinase 3)
- ADAMTS7 (ADAM metallopeptidase with thrombospondin type 1 motif 7)
- SMG1 (SMG1 nonsense mediated mRNA decay associated PI3K related kinase)
- ACAN (aggrecan)
- CELSR2 (cadherin EGF LAG seven-pass G-type receptor 2)
- RAD21 (RAD21 cohesin complex component)
- MPL (MPL proto-oncogene, thrombopoietin receptor)
- JAK2 (Janus kinase 2)
- DNMT3A (DNA methyltransferase 3 alpha)
- CBL (Cbl proto-oncogene)
- IDH1 (isocitrate dehydrogenase (NADP(+)) 1)
- GNAS (GNAS complex locus)
- NPM1 (nucleophosmin 1)
- SRSF2 (serine and arginine rich splicing factor 2)
- BCOR (BCL6 corepressor)
- ZRSR2P1 (ZRSR2 pseudogene 1)
- CCND3 (cyclin D3)
- CNOT3 (CCR4-NOT transcription complex subunit 3)
- PHF6 (PHD finger protein 6)
- ZNF687 (zinc finger protein 687)
- BHLHE22 (basic helix-loop-helix family member e22)
- U2AF1 (U2 small nuclear RNA auxiliary factor 1)
- DSCAM (DS cell adhesion molecule)
- RUNX1 (RUNX family transcription factor 1)
- PTPN11 (protein tyrosine phosphatase non-receptor type 11)
- SF3B1 (splicing factor 3b subunit 1)
- JAK3 (Janus kinase 3)
- SUZ12 (SUZ12 polycomb repressive complex 2 subunit)
- ZNF711 (ZFX family zinc finger ZNF711)
- PUF60 (poly(U) binding splicing factor 60)
- ARID2 (AT-rich interaction domain 2)
- ERICH6 (glutamate rich 6)
- ZRSR2 (zinc finger CCCH-type, RNA binding motif and serine/arginine rich 2)
- TPTE2 (transmembrane phosphoinositide 3-phosphatase and tensin homolog 2)
- CREBBP (CREB binding lysine acetyltransferase)
- IGFN1 (immunoglobulin like and fibronectin type III domain containing 1)
- KIT (KIT proto-oncogene, receptor tyrosine kinase)
- CEBPA (CCAAT enhancer binding protein alpha)
- BCORL1 (BCL6 corepressor like 1)
- SMC1A (structural maintenance of chromosomes 1A)
- TET2 (tet methylcytosine dioxygenase 2)
- SMC3 (structural maintenance of chromosomes 3)
- BRCC3 (BRCA1/BRCA2-containing complex subunit 3)
- PDS5B (PDS5 cohesin associated factor B)
- WT1 (WT1 transcription factor)
- EZH2 (enhancer of zeste 2 polycomb repressive complex 2 subunit)
- ASXL1 (ASXL transcriptional regulator 1)
- ZBTB47 (zinc finger and BTB domain containing 47)
- ODF1 (outer dense fiber of sperm tails 1)
- NF1 (neurofibromin 1)
- STAG2 (STAG2 cohesin complex component)
- KRAS (KRas proto-oncogene, GTPase)
- CSF3R (colony stimulating factor 3 receptor)

Set: PMC8410575-MOL2-15-2285-s001.docx-5-Supplementary Table 4B Somatic Mutations In The Beat AML Sample Cohort FLT3-ITD Positive FLT3
Study: PMC8410575
